L-threonylcarbamoyladenylate synthase activity
Schizosaccharomyces pombe, Gene Ontology annotations

Catalysis of the reaction: L-threonine + hydrogencarbonate + ATP = L-threonylcarbamoyladenylate + diphosphate + H2O.

Identifier: GO:0061710
Parent terms: is a nucleotidyltransferase activity
Aspect: molecular function
Evidence codes: IBA biological aspect of ancestor; IEA electronic annotation

Genes annotated directly (1):
- sua5 (SUA5/yciO/yrdC family protein Sua5): enables, IEA; IBA
